# Ofloxacin

Organism: Homo sapiens
Source: Harmonizome dataset HMDB Metabolites of Enzymes
Set type: metabolite
Association: protein-metabolite associations by manual literature curation
Measurement: association by literature curation

An oxazinoquinolone carrying carboxy, fluoro, methyl and 4-methylpiperazino substituents. A synthetic fluoroquinolone antibacterial agent, it inhibits the supercoiling activity of bacterial DNA gyrase, halting DNA replication. (Chemical Entities of Biological Interest Ontology, CHEBI_7731)

Genes (7):
- ABCC1 (ATP binding cassette subfamily C member 1 (ABCC1 blood group))
- ABCC2 (ATP binding cassette subfamily C member 2)
- CYP1A2 (cytochrome P450 family 1 subfamily A member 2)
- SLC22A4 (solute carrier family 22 member 4)
- SLC22A5 (solute carrier family 22 member 5)
- SLC22A6 (solute carrier family 22 member 6)
- TOP2A (DNA topoisomerase II alpha)

Link: http://www.hmdb.ca/metabolites/HMDB15296
